congenital diarrhea
Homo sapiens, GenCC gene-disease validity submissions

Identifier: MONDO:0000824

Genes (1):
- GRWD1 (glutamate rich WD repeat containing 1): limited (autosomal recessive, Ambry Genetics)
